Compound: PD119245
Species: Homo sapiens
Database: Probes & Drugs

Targets (4):
- PLAT (plasminogen activator, tissue type): biochemical pActivity 4.87
- NGFG: biochemical pActivity 6.11
- PLAU (plasminogen activator, urokinase): biochemical pActivity 6.09
- PLG (plasminogen): biochemical pActivity 5.87
